# Cell differentiation index

Organism: Homo sapiens
Source: Harmonizome dataset WikiPathways Pathways 2024
Set type: pathway
Association: protein-pathway associations from curated pathways
Measurement: association by literature curation

Genes (8):
- STAT3 (signal transducer and activator of transcription 3)
- TLX2 (T cell leukemia homeobox 2)
- LEFTY2 (left-right determination factor 2)
- TLX3 (T cell leukemia homeobox 3)
- HDAC5 (histone deacetylase 5)
- TLX1 (T cell leukemia homeobox 1)
- SRF (serum response factor)
- LEFTY1 (left-right determination factor 1)

Link: https://www.wikipathways.org/pathways/WP2029.html
